Gene set: DAD2
Organism: Saccharomyces cerevisiae
Source: YeastEnrichr library PPI Hubs BioGRID 2018
Set type: interaction partners of the named gene

Genes (52):
ADH3 HMS2 MRP8 ATG17 SLI15 DAD1 DUO1 BIK1 DAD4 ATC1 SPC34 ECM13 CHM7 REC107 ERP3 SRO9 CCR4 DSN1 MED11 KIN3 PUF2 DAD2 NKP2 GIS2 ICS2
PAC1 SAC3 HDA2 GIM4 SEC65 PGD1 DAD3 MPT5 DAM1 DHH1 NOT3 SPC105 MDM1 SPC19 HSK3 NNF2 MPD2 STE50 GUS1 SPC42 LAM4 BUD27 STB2 NAB2 SLF1
CDC48 ASK1
